Phenotype: increased systemic vascular resistance
Species: Mus musculus
Database: Mouse Genome Informatics, Mammalian Phenotype annotations of single-gene genotypes
Description: increase in the normal force opposing blood flow in the peripheral blood vessels
Identifier: MP:0004878
Synonyms: increased SVR
Parent terms: is a abnormal systemic vascular resistance

Genes whose perturbation gives this phenotype (2):
- Calca (calcitonin/calcitonin-related polypeptide, alpha): Calca<tm1Hku>/Calca<tm1Hku> PMID:11717154
- Kcnk6 (potassium inwardly-rectifying channel, subfamily K, member 6): Kcnk6<tm1Tigm>/Kcnk6<tm1Tigm> PMID:21876070
